# regulation of postsynaptic specialization assembly

Organism: Gallus gallus
Source: Gene Ontology annotations
Aspect: biological process
Evidence codes: IBA biological aspect of ancestor; IEA electronic annotation

Any process that modulates the frequency, rate or extent of postsynaptic specialization assembly, the aggregation, arrangement and bonding together of a set of components to form a postsynaptic specialization.

Genes annotated directly (2):
- SPTBN2 (spectrin beta, non-erythrocytic 2): involved in, IEA
- ARHGEF9 (Cdc42 guanine nucleotide exchange factor 9): involved in, IBA

Further genes annotated to more specific terms (7):
CASKIN1, CBLN1, GRID2, IL1RAP, PRICKLE1, PTK2B, PTPRS

Identifier: GO:0099150
Parent terms: is a regulation of organelle assembly
Regulates: regulates postsynaptic specialization assembly
Child terms with annotated genes: regulation of postsynaptic density assembly (7)
